# skeletal muscle acetylcholine-gated channel clustering

Organism: Danio rerio
Source: ZFIN single-gene phenotypes, by affected structure or process
Aspect: biological process

The accumulation of acetylcholine-gated cation channels in a narrow, central region of muscle fibers, in apposition to nerve terminals.

Genes whose perturbation gives this phenotype (9):
- dok7b (docking protein 7b): (decreased occurrence) WT + MO2-dok7b ZDB-PUB-100223-5
- grna (granulin a): (process quality) ml2Tg + MO4-grna ZDB-PUB-170331-2
- lpin1a (lipin 1a): (decreased occurrence) AB + MO2-lpin1a ZDB-PUB-210120-2
- mfn2 (mitofusin 2): (disrupted) ml2Tg + MO1-mfn2 ZDB-PUB-101027-4
- musk (muscle, skeletal, receptor tyrosine kinase): (arrested) WT + MO1-musk ZDB-PUB-090319-7; (arrested) musk<tbr307/tbr307> ZDB-PUB-090319-7; (decreased occurrence) WT + MO2-musk ZDB-PUB-100223-5
- spg11 (SPG11 vesicle trafficking associated, spatacsin): (disrupted) zf532Tg + MO3-spg11 ZDB-PUB-120718-41
- tardbpb (TAR DNA binding protein b): (disrupted) WT + MO1-tardbpb ZDB-PUB-210128-18
- wnt11 (wingless-type MMTV integration site family, member 11): (decreased occurrence) WT + MO3-wnt11 ZDB-PUB-090319-7
- zfyve26 (zinc finger, FYVE domain containing 26): (disrupted) zf532Tg + MO1-zfyve26 ZDB-PUB-120718-41; (disrupted) zf532Tg + MO2-zfyve26 ZDB-PUB-120718-41

Identifier: GO:0071340
Synonyms: skeletal muscle AChR clustering; skeletal muscle nicotinic acetylcholine receptor clustering
Parent terms: is a receptor clustering; part of postsynaptic membrane organization; part of neuromuscular junction development
